Organism: Homo sapiens
Source: Enrichr library Rare Diseases AutoRIF Gene Lists
Set type: genes associated with a disease
Resource: https://amp.pharm.mssm.edu/geneshot/

Genes (48):
- SNRPD3 (small nuclear ribonucleoprotein D3 polypeptide)
- ACP6 (acid phosphatase 6, lysophosphatidic)
- TOP3B (DNA topoisomerase III beta)
- LZTR1 (leucine zipper like post translational regulator 1)
- ATR (ATR checkpoint kinase)
- MEF2C (myocyte enhancer factor 2C)
- SORBS1 (sorbin and SH3 domain containing 1)
- RANBP1 (RAN binding protein 1)
- ZNF74 (zinc finger protein 74)
- COMT (catechol-O-methyltransferase)
- RBFOX1 (RNA binding fox-1 homolog 1)
- HIRA (histone cell cycle regulator)
- NSD1 (nuclear receptor binding SET domain protein 1)
- HIC2 (HIC ZBTB transcriptional repressor 2)
- FGR (FGR proto-oncogene, Src family tyrosine kinase)
- IPO8 (importin 8)
- TBX1 (T-box transcription factor 1)
- BAZ2B (bromodomain adjacent to zinc finger domain 2B)
- MBD5 (methyl-CpG binding domain protein 5)
- DDX11 (DEAD/H-box helicase 11)
- SCT (secretin)
- PRODH (proline dehydrogenase 1)
- CLTCL1 (clathrin heavy chain like 1)
- CLDN5 (claudin 5)
- USP18 (ubiquitin specific peptidase 18)
- TUBA8 (tubulin alpha 8)
- PCM1 (pericentriolar material 1)
- STS (steroid sulfatase)
- CHRNA7 (cholinergic receptor nicotinic alpha 7 subunit)
- HP (haptoglobin)
- KLF15 (KLF transcription factor 15)
- EFEMP1 (EGF-like fibulin extracellular matrix protein 1)
- MED12 (mediator complex subunit 12)
- MAPK1 (mitogen-activated protein kinase 1)
- CAPRIN2 (caprin family member 2)
- CPO (carboxypeptidase O)
- UPF3B (UPF3B regulator of nonsense mediated mRNA decay)
- SNAP29 (synaptosome associated protein 29)
- RAN (RAN, member RAS oncogene family)
- MACROD2 (mono-ADP ribosylhydrolase 2)
- DGCR2 (DiGeorge syndrome critical region gene 2)
- CASK (calcium/calmodulin dependent serine protein kinase)
- SMARCB1 (SWI/SNF related BAF chromatin remodeling complex subunit B1)
- FMR1 (fragile X messenger ribonucleoprotein 1)
- CRKL (CRK like proto-oncogene, adaptor protein)
- KIT (KIT proto-oncogene, receptor tyrosine kinase)
- DGCR6 (DiGeorge syndrome critical region gene 6)
- MAMLD1 (mastermind like domain containing 1)

Gene list: 22q11.2 duplication syndrome
